Set: wedelolactone
Species: Homo sapiens
Database: Harmonizome dataset CTD Gene-Chemical Interactions
Description: A member of the class of coumestans that is coumestan with hydroxy substituents as positions 1, 8 and 9 and a methoxy substituent at position 3. (Chemical Entities of Biological Interest Ontology, CHEBI_10037)
Link: http://ctdbase.org/detail.go?type=chem&acc=C051122
Set type: chemical
Association: gene-chemical associations by manual literature curation
Measurement: association by literature curation

Genes (7):
- CHUK (component of inhibitor of nuclear factor kappa B kinase complex)
- EDNRB (endothelin receptor type B)
- IKBKB (inhibitor of nuclear factor kappa B kinase subunit beta)
- JUN (Jun proto-oncogene, AP-1 transcription factor subunit)
- NFKBIA (NFKB inhibitor alpha)
- RELA (RELA proto-oncogene, NF-kB subunit)
- TNF (tumor necrosis factor)
